skeletal muscle contraction
Canis lupus familiaris, Gene Ontology annotations

A process in which force is generated within skeletal muscle tissue, resulting in a change in muscle geometry. Force generation involves a chemo-mechanical energy conversion step that is carried out by the actin/myosin complex activity, which generates force through ATP hydrolysis. In the skeletal muscle, the muscle contraction takes advantage of an ordered sarcomeric structure and in most cases it is under voluntary control.

Identifier: GO:0003009
Parent terms: is a striated muscle contraction; part of musculoskeletal movement
Child terms with annotated genes: voluntary skeletal muscle contraction (2); involuntary skeletal muscle contraction (1)
Aspect: biological process
Evidence codes: IBA biological aspect of ancestor; IEA electronic annotation

Genes annotated directly (3):
- TNNI2 (troponin I2, fast skeletal type): involved in, IBA; IEA
- TNNI3 (troponin I3, cardiac type): involved in, IBA; IEA
- TNNT3 (troponin T3, fast skeletal type): involved in, IBA; IEA

Genes annotated directly: involved in, IEA (8):
TCAP STAC2 RCSD1 STAC TNNI1 MYH14 MYH3 MYH8

Genes annotated directly: involved in, IBA (5):
CHRNA1, CHRNB1, CHRND, CHRNG, MB

Further genes annotated to more specific terms (3):
- SYNM (synemin)
- GAA (alpha glucosidase)
- TNNT1 (troponin T1, slow skeletal type)
